Gene set: arteriosclerosis
Species: Homo sapiens
Database: Harmonizome dataset GWASdb SNP-Phenotype Associations
Description: An artery disease that is characterized by a thickening and hardening of arterial walls in the arteries. (Human Disease Ontology, DOID_2349)
Link: http://jjwanglab.org/gwasdb/gwasdb2/gwasdb2/go_trait/HP:0002634
Set type: phenotype
Association: gene-phenotype associations by manual GWAS curation
Measurement: genetic association by data aggregation from genome-wide association and other genetic association studies

Genes (2091):
HLA-DRA, LPA, IL23R, STAT4, TSBP1, LPP, ATG16L1, NOTCH4, TNXB, BLTP1, LIPA, ICAM1, OTUD3, ATXN2, ITGAM, HLA-DPA1, ERBB3, BAG6, CETP, TAP2, CDKN2B-AS1, MCCD1, CASR, CARINH, HLA-F-AS1,
ICAM5, EHMT2, CLEC16A, HLA-DMB, C2, NAA25, CD58, NKX2-3, ETS1, CTSH, HLA-DQA2, HLA-DQB2, IL13, HLA-DRB4, EVI5, TAGAP, ZGPAT, CFB, TRAF1, TNFRSF1A, TNFSF14, AHI1, TNPO3, LACC1, HPR,
BTNL2, PUS10, TNIP1, HLA-DQA1, TNFAIP3, GSDMB, APOC1, CEP43, MST1, MMEL1, BACH2, GLIS3, LDLR, ANKRD55, CD86, SIRPG, IL2RA, HLA-DMA, CCR6, CD69, IFIH1, PRKD2, CYP24A1, S1PR2, ABO,
METTL1, CDSN, PSORS1C1, POU5F1, CTLA4, ABCG8, CBLB, SP140, STAT3, PCSK9, PTPN2, TNFSF15, TCF19, KIF1B, SLC30A7, BANK1, APOE, RNF5, BRD2, NCOA5, SPRED2, PPT2, CDKAL1, ZMIZ1, STAT2,
LOC100506459, ITLN1, JAZF1, MRPL4, INAVA, AGAP2, HORMAD2, ATXN2L, SBNO2, DHX16, ICOSLG, AGER, CD247, MALT1, TIMMDC1, CFH, IGF2, CD6, KCNQ1, PHRF1, MAPK1, DKKL1, ZNF767P, SKAP2, ICOS,
RNASEL, HLA-DPB1, PXK, PLEK, PVT1, ARHGAP31, CD40, AGXT2, SPATA2, MPV17L2, CLECL1, DDAH1, CD226, MERTK, TCF7L2, C6orf15, PPM1E, ADAD1, UBASH3A, CIMAP1B, BATF, SLC15A2, IL7R, CTNNA3, ZFP90,
LOC100506047, MLANA, SLC44A4, IL17REL, MACIR, PLPP3, FAM107A, HLA-F, RPS6KB1, KCNMA1, MANBA, ZBTB46, SOX5, PRRC2A, CELSR2, ZC3HC1, PHACTR1, HSPA1L, ALDH2, WHR1, EPS15L1, MGAT5, SKIC2, HCG22, RNF43,
HACE1, PRKRA, SPEF2, LOC100294145, LIPC, SH2B3, NELFE, APOB, SAE1, AK5, SUMF1, MSH5, MPHOSPH9, MYNN, SNHG28, TMEM39A, CLSTN2, SYK, GPC5, VAV2, PVR, KIF21B, GRB10, ARHGEF10, ZNF433,
TRIM31, PSMA4, PLA2G3, KANK1, MUCL3, LINC01551, PDZRN4, ASAP1, NDFIP1, CSMD1, LEKR1, PDE4A, DNAJB11, RAPGEF5, FCRL3, RELN, RPL5, RREB1, HECTD4, ZFPM2, NRXN1, MOG, TRIM2, CHST12, PLCL2,
NLRP11, ALPK2, EGFL6, C1GALT1, CARMIL1, SLC24A3, TIAM1, TOGARAM2, PCSK5, TLL1, PRKN, TLE1, YWHAG, MET, AXDND1, COL8A1, OPCML, TG, DNAJC21, TOMM40, KPNB1, IL12A, NCKAP5, LOC100506023, GPR75-ASB3,
PIGQ, VTI1A, POPDC3, SAMD12, POU2F3, FHIT, NVL, DDX39B, IMMP2L, HSDL1, ETV6, DAW1, CDH18, GTF2F2, PCDH7, HMGCR, DYSF, DIPK1A, ELMO1, ZC3H3, ERBB4, PHACTR2, HS6ST3, CD2AP, TRIM10,
HDAC9, SDCBP2, NXN, COL4A2, ADAMTS7, TBC1D4, CLDN14, RNF213, BRAP, PARD3B, TNKS, TCF21, MGAT4C, DPP10, GCKR, SMAD3, EFNA5, APBB1IP, MCTP2, CNDP2, DNAJC6, GRM7, SERPINE1, DGKQ, DPPA2,
PKIA, HEMK1, LRPAP1, RBMS3, MAML3, CCHCR1, NKAIN2, CYFIP1, GATC, ALDH1A2, NT5C2, EVA1A, HSD17B2, CD300A, SMARCA4, RNF144B, ZNF423, CSK, ZNF618, NSD1, CASK, COL27A1, BTN2A1, SLIT3, NPHS2,
NAT8, DENND1A, ERG, FLVCR1, TGFBR3, RAD50, LRRC4C, PSORS1C2, ANKRD26P3, GRIK1, NRG1, GALNT17, CTNND2, STX8, E2F5, OPN5, MAGEB10, TNP2, RBFOX1, TRAPPC9, LOC388210, ST6GALNAC3, CACNA2D1, CPVL, MUC22,
PTCHD1-AS, NCALD, CPE, LPL, FAM120A2P, CTDSPL, USP15, KSR2, ARHGEF12, CADM2, MUC21, SYN3, NBEA, ZBTB20, CRACD, CPNE4, AACS, C8orf34, RIN2, BABAM2, ARHGEF3, TRIM26, PSMB4, ASB3, JPH3,
APOM, DNAAF4, PTPRN2, A2ML1, PLXNA2, CNTN6, ROBO2, OSBP2, NCF4, IL6, EPHA6, SFSWAP, LOC158435, RPS6KA1, C7, ARHGAP17, PPP3CA, CUL9, ZFP69, IL7, RAB3B, OSGIN1, HNRNPLL, RRP1B, ALK,
ARMC9, GFI1, AGBL1, KDM4C, TSPAN16, SEC24D, IRAK2, GRIK4, VOPP1, GIMAP1-GIMAP5, DSCAML1, NOL10, CDS1, TENM4, CENPM, AGPAT1, MAGI1, CHODL, RSPO2, NPAS3, C1QB, SUSD3, DOCK2, SORBS2, CADPS2,
FBXO32, USP8, CCT2, HPGDS, DNM3, LRRK1, NCOR2, UNC5B, PTGER3, HHIPL1, PDE8B, CTNNA2, MRAS, SORCS2, ICAM3, TRDMT1, SGCZ, ERCC6L2, STPG2, CHRNA3, PDZD2, LPAL2, CDH11, TTYH2, GLT1D1,
ERGIC1, IL12RB2, PLG, COL25A1, HAPLN1, TAOK3, GALNT2, MIA3, CNNM2, SMG6, PAK5, WDR12, COL13A1, CSTA, LARGE2, RAVER1, TAFA1, TCF25, SLC22A3, FADS2, CST2, CXCL12, LTBP2, FADS1, MYL2,
BRIX1, FTO, IGF2R, CPLX2, MXD1, HDGFL3, DIAPH1, IVD, CYB5B, ABCA1, UHRF1, UBE2Q2P1, LOC440600, TPTE2, LZTR1, TAF4, ANKS1A, TSPAN9, KLRB1, DIDO1, RELA, SPTBN4, RAD1, DSCAM, UBE2Z,
CDC37, ALDH1L1, STK39, SBF1, SLCO3A1, NUTF2, IGF2BP2, THSD4, ITPK1, STK32B, ABCG2, NUP210, ZPR1, FUT7, KCNJ11, ACSS1, ARVCF, IL1RAP, TFF1, EMC8, TTC23L, MARCHF10, TRIM37, IRF5, ULK4,
ATXN1, PTPRD, CNTN1, CR1L, MCCC2, IL33R, ILF3, MACROD2, EIF2AK1, ADTRP, MTHFR, NAV2, GRID2, SMOC2, SPTBN5, PML, PACRG, MIX23, ITPKC, PNPLA3, CADPS, DNM2, NALF1, ABCC1, BCAP29,
SMG8, ADAMTS9-AS2, LAMA3, SEPTIN9, ITPR3, LINC00240, MPO, GPSM3, PLXNA4, IGSF5, JCAD, BLK, ZNF204P, SLC22A2, WNK2, SLC17A4, SYTL3, SYNE1, ATP2B1, CP, SLC22A1, TTC7A, CUX2, CDH13, FAM162A,
CASC15, FLT1, PYGB, ACAD10, ZNF536, FCGR2A, OFCC1, PEBP4, GRM8, MYRF, DGKD, FBN2, SLC7A8, ASAP2, KCTD10, CYP17A1, CARS1, TMEM258, PCNX2, ZDHHC14, UTP20, LY6G6F, SORCS1, BMAL1, SLC25A45,
FRRS1L, ASIC2, FAM13A, AKAP13, MAPKAP1, SRRM4, SNX29, ABCG5, TTC39B, ZSCAN31, DOCK7, ERC2, SYDE2, NCK2, PTPN11, BTN3A3, GPC6, HS3ST2, CAMTA1, KCTD16, EPB41L4B, MSRA, DAB1, PCSK2, TTC27,
BCL10, SVEP1, STAB2, KIF12, CEP128, HNF4A, PPARD, KIF26B, HCG18, PARP9, ZNF165, CABCOCO1, THADA, SLC9A9, ANKRD6, ARL15, SCAND3, EYS, KPNA1, PRKCE, MAST4, FAM187B, BIN1, TIAM2, ACO1,
KCNQ5, TYK2, SLCO1B1, PLEKHA7, FOXP1, GRIN2A, COL23A1, ARHGAP24, SLC12A9, LOC554223, NFATC1, ARID1B, OAS3, CCDC63, C19orf38, TRIP6, NELL1, TTC41P, POLR3B, FOXN3, FSTL4, TP73, PCIF1, SLC24A5, MAGI2,
PITRM1, TRAFD1, CDH4, CNTN4, TMEM26, BUD13, DNAH11, DLG2, CARM1, ROBO1, HCG9, GPR160, PREX1, ADAMTSL1, LINGO2, PLCD3, CACNB2, WFS1, LOC157273, IP6K3, SDC2, DCC, MPPED2, ABL1, FDFT1,
DNMT3B, USP24, CLMN, KCNN2, SUGP1, CNTN5, PLCG2, PSKH1, MEGF11, WDR5B, NDST1, BCAS1, DPEP3, CENPU, MTHFD1L, RYR3, GPN1, PROCR, ADARB2, TRPM1, CACNA2D3, ABI3BP, MAD1L1, NOTCH2, SIRPB2,
NR1H3, C1orf52, IFT172, P3H2, MARCHF1, RGS12, SYNE3, PDE8A, SLC17A3, COL11A2, ZNF512, CFAP77, CDKN2B, SEMA5A, MTHFS, SRRT, ACKR1, LHFPL3, WWOX, PRDM15, DPEP2, BTN2A2, SLC35F5, MECOM, SLC30A8,
SPAG16, CAMK1D, UGGT2, ATL1, SPATA31H1, PPARG, CA10, ZNF664-RFLNA, KLHL29, SCN2A, UNC5C, TRIO, IRF8, PHACTR3, NOX3, PTGFR, LOC646626, ALOX5, MBP, SIRPA, RGS17, EPB41L2, LOC339975, HJV, ASB18,
TPD52, AR, CSMD3, APOA5, AGPAT4, TMEM132D, EZR, HDAC4, HLA-DOA, PATJ, GTF3C2, COL14A1, TECRL, ADCY8, TULP4, ATP5MF, ZSCAN25, BUD31, ABI2, SORCS3, NXPE1, KIAA0319, CCL28, CEP162, NFATC2,
DIAPH3, ASTN2, VWF, MED30, MIAT, DNAJC5B, HNF1A, DOCK9, FILIP1L, PLA2G4A, NLRC5, RNF130, ITIH3, LDLRAD3, IL6R, WDR81, BNC2, COL24A1, LDB2, FNDC1, AGAP1, RPH3A, VEPH1, TMEM163, GALNT7,
MRAP2, CHRDL1, LOC100131289, SGCD, GCOM1, NAALADL2, LINC02915, PECAM1, CISD2, ICA1, WDR36, HAVCR2, NIBAN2, SNAPC4, FAM107B, PAPSS1, GSR, TMPRSS4, WDFY4, PRKAB1, PPP1R10, PKD1L2, NBEAL1, ZFHX3, SLCO5A1,
PRDM16, FMN2, RNF103-CHMP3, BTD, PELI1, MYO5A, SLC39A13, CDKN2A, FADS3, BCAT1, CLEC3A, SUSD1, ZNF655, PTCD1, GXYLT2, CRPPA, TFCP2, DLC1, ATP9A, ST8SIA3, MIR22HG, SLC10A7, TMEM233, TANC2, ZNF717,
MLIP, FAM222B, SULF2, ARL3, SEZ6L, ZCCHC24, ADAM17, ARHGAP25, PDGFD, CD109, LITAF, ZNF101, BLOC1S5-TXNDC5, NUP50, SYCP2L, PRKCA, GTF2E2, OLFM4, LRP2, ACSL3, LTA, H2BC5, TYR, SOCS6, LRRC28,
C11orf40, ZNF264, SHLD1, RIMS2, KCNK3, SERPINI1, COMMD10, ARMH3, GALNT13, KCNK13, SLC44A3, LAMC2, PRTFDC1, ADGRB3, TNIK, HAL, APOC1P1, SERPINF2, PNPLA1, TNRC6B, CYP1B1-AS1, OPTC, CASD1, MAP3K4, DNAH5,
DNM1, YWHAQ, AFF3, CACNA2D4, MYO16, NUCKS1, RGS14, C10orf90, SHB, DOCK6, DAP, ST3GAL4, CASZ1, OPRM1, SPATA7, ALDH5A1, RNF157, RBM47, CNGB3, NNT, POTEA, SLC28A3, CYP2B7P, NECTIN2, PTPN13,
COBLL1, ADGRL2, LRP6, FNDC4, NUMB, DTNB, CNTNAP5, AAK1, WDR33, KIF13B, LPAR3, TUBA3C, COL26A1, BHMT, SPTLC1, VIL1, DELEC1, RAB4B, PRIM2, SMC5, RAPGEF1, PID1, LRRC55, RAI14, NUP98,
HIGD1C, FN1, PLD5, ISM1, SEMA6D, LRP1B, FURIN, BTBD1, LOC285627, MCOLN2, SUFU, FUT9, ZFP14, ARFGEF3, MCF2L, AKAP6, SUCLG1, CFAP299, PDE1C, LOC100130301, SNTG2, CAPS2, EDC4, MSI2, GLIS1,
EPC1, CDH9, SLC1A1, KCNQ3, BLTP2, CYP4F2, LRP5, HLA-DOB, SLC4A1AP, IAH1, RASGRP4, PROCA1, SNRPA, SHC4, LOC100287329, CCDC178, ZNF213, ATXN3, PLEKHO2, TFPI, SF3A1, PPM1L, PXDNL, SPRR2B, KLHL3,
DDX60L, FGD5, CLCN3, STYK1, LOC285692, USP47, CENPQ, EMID1, SYT6, EBF2, SPG7, ENTREP2, EYA4, ZNF783, GRM4, ABCB5, IQCK, HOTTIP, RPA3, TTC9, BCAS4, TSG1, GABRA1, NAB1, UBE4B,
ANTXR1, DDX56, ITIH1, PSMD14, ARSB, PRKG1, ABLIM2, ADD2, MLXIPL, LOC343052, GRM3, EIF2B4, PPM1G, LGI2, SNX18, PROKR2, PREP, TRIM6, ZNF513, DCPS, KIF16B, NRBP1, SNX17, LHFPL6, EPHB1,
GRIA4, FBXL7, LINC00305, SLC39A8, TPRG1, FEZ2, PARVG, IBTK, OR5V1, APOLTP, VGLL4, REST, ACTR1A, GPRC5B, CR1, ENOX1, IGF1, DNAJC13, CDK17, MEF2A, RASSF3, LOC100506403, HADHA, PLXDC2, PHLDB2,
RALA, CHDH, LRRIQ3, STYXL2, MKLN1, FLVCR2, FAM114A1, TRMT9B, FANK1, FTCD, USP13, ZBBX, MCF2L2, ROR2, SLC39A1, ACTN1, RASSF6, GPR158, SLC24A2, RBP2, TMEM92, PRP4K, KAT2B, LINC01600, PKIB,
DDX20, TOP1, KAZN, RBBP4, ANO3, TRIB2, SLC26A9, SH3BP4, ELOVL5, NRXN3, UQCC2, SLC68A1, RPH3AL, LSAMP, DCHS1, PTK2B, ZC3H11D, MTBP, NUMBL, IL16, SACK1B, SIK3, MICA, IGF1R, EGFEM1P,
ASB2, RIMS1, GABRG3, OSBPL10, ZMAT4, LGR5, SETD5, GUCY2D, SLC6A5, SORBS1, FEN1, LRRC49, STOML3, SIK2, DCHS2, PTN, HOMER1, RALYL, C6orf47, TENM2, MYEF2, CTR9, YIPF5, ANKRD36B, SCHIP1,
LOC284395, ZNF334, RAX, DTNA, IL4R, IRF6, PTPRG, ANK1, GDNF, MMS22L, HNF4G, GATAD2B, ST3GAL3, RDH16, CRIM1, TPCN2, BBX, C4orf33, MTMR2, SLC22A23, LOC100507424, GABRR1, NRDE2, TTC1, ATP8B1,
ATP10D, JPH2, MMUT, EGLN2, SLC38A4, NYAP2, CNTN3, KHDC1L, KDM4B, NUP93, CALD1, SHROOM3, TRIM9, PDK4, KCNH5, CLNK, MYRIP, LOC100506289, RGS7, ZBTB16, BARD1, SPMAP2L, TRIM27, CADM1, TFEB,
CD44, DEF6, PPP2R2C, MINDY4, ST8SIA1, LY86, CNTNAP2, RNF152, AURKC, FER1L6, GABBR2, TEAD3, ILDR2, ARHGEF4, ITGA11, SLC13A5, GALNTL6, HEG1, ALCAM, C9orf72, DMGDH, TMEM14A, NAV3, HCG27, BCKDHB,
KIAA0825, CMBL, DLK1, ZNF415, PLEKHG1, TNFRSF11A, CXXC5, ZNF599, PLXDC1, LOC100507291, ARHGAP20, CLASP1, PDE9A, ZNF385D, CPEB3, SPATA17, MATN2, AMPD3, DGKI, SLC2A14, PARVA, CLVS2, ACOT11, CD59, KIZ,
GAB1, DICER1-AS1, LRRC74A, TAP1, ARPP21, SCD5, ERAP1, FYN, EGFLAM, VANGL1, SOSTDC1, SPRR2D, TUBGCP3, CELF2, TPTE2P6, UTP25, INKA2, LRRC20, CACNA1I, PDGFRA, OXTR, HCG23, KPNA5, ADGRG5, TOR1A,
DNER, ZNF676, BMPER, SPRR1B, ITPR2, BLNK, SMYD4, TBL2, THAP10, PIGN, DLGAP1, PNKD, LINC00578, HGSNAT, C1orf21, CSMD2, CDH6, PPP1R18, HNRNPA3, NRXN2, HLCS, ATP8B4, TBXAS1, PLB1, PTPRE,
UBE2K, PRICKLE2, CNRIP1, PDE11A, ADAM12, SRGAP3, TULP1, PTPN4, ABCC9, NOVA2, MAPK9, LRRC43, SAMM50, ADGRD1, STAU2, BAZ1B, ITGB1, LMO1, RALGPS1, CCDC60, TMEM169, HEATR5B, IGFBP7, SGCG, BCL2L11,
STK35, PSMD11, DAPK1, COL5A3, PDE10A, ADGRV1, PCCA, GPAT4, SUGCT, ZNF217, CCT5, ASRGL1, SERINC5, PRICKLE1, XRCC5, USP6NL, MOXD1, LDAF1, DOK6, CCDC6, ADAM28, DIRAS2, CORIN, MB, MTHFD1,
L3MBTL4, NME8, ANK3, MPRIP, KDSR, DENND1B, UST, TNNT2, ANKRD60, C5orf34, FLOT1, KIRREL1, GRHL1, GRAP2, LINC01630, VWC2L, ARHGAP42, BMPR1B, FSTL5, MRTFA, NFIB, MED27, HOOK3, DDX55, PPP1R13B,
EBF1, TUBD1, STC1, SCGN, PARVB, LOC100505938, TM4SF4, MTCH2, TANC1, EPHA8, LOC100507462, ATE1, DHX32, EPHX1, OAS2, ZNF385B, PHGDH, FOXK1, STK33, LOC100507195, CERT1, PIEZO1, LINC00470, SLIT1, TIMELESS,
ART1, LINC00507, AARS2, IFI27L1, ST8SIA4, QRFPR, ABCA5, MYO6, ZBP1, CCDC68, CREB3L2, LOC100131347, ABCA4, AGXT, SMOC1, LRMDA, CDH2, EPDR1, TNFAIP6, LINC00343, ARHGAP10, TMC1, FAM184A, TRIM42, COG5,
FBXO40, DIRC3, PAPPA2, TOR1B, CTNNAL1, THAP2, DCUN1D2, PTPRB, ATF6B, METTL15, SFMBT1, DYNLT5, GADL1, KLHDC7A, GBE1, GOLGA5, ASXL3, TMEM245, E2F1, GPM6A, ZFC3H1, KCNH8, LRCH1, CARD10, TMOD1,
LARP6, FGD6, BNC1, HACD4, RBM18, WDR49, SH2D4A, GFRA2, DOCK1, ANLN, CMAHP, FAM149A, CLEC4A, ELP1, KDM1B, SMYD3, MIOS, PCGEM1, SPTBN1, FARP2, MAST2, BCAN, KLC1, ABTB2, PTPN9,
CORO7, RPA1, NPY, MAB21L4, FNDC3B, LOC100288974, TCTN3, AKNA, BBC3, MEIS2, TEX36, CBFA2T2, KCNN3, ENDOD1, TMEM8B, CMIP, DCAF5, NTM, LCT, ZNF580, CWC27, LAMP1, ALDH9A1, PIK3R6, COL1A2,
MEOX2, FGFR1, SLC6A6, AUTS2, KLHDC10, CABS1, EIPR1, POU4F3, SYT14, GARNL3, EPB41L4A, GYPA, LOC100129636, CASP9, IL33, HCG26, GPLD1, CMC1, XRN2, EVA1C, HAND2-AS1, LINC00558, TRIM40, PDIA3, DPP4,
STAT5B, BID, KLHL8, TP53BP1, SORL1, MCTP1, ADARB1, TUSC3, ABRACL, NFKBIL1, TMPRSS6, BRINP3, DHRS12, RSRP1, AKR1C8, TRPM3, DCST1, GPHN, ERN1, PGBD1, GNAL, NOS3, NQO1, AFF1, PLEKHM3,
ADAMTSL3, PIP4K2A, TIMP2, EDNRA, CACNA1C, PDE6C, LRRK2, PSMB9, CPNE5, MICAL2, WDFY2, ZNF311, ESR1, TM6SF1, FLNB, CEP112, MAGI3, CCDC186, HFE, RFX2, NRG4, ANKRD42, MMP20, TGFB3, SEMA3A,
MIR99AHG, INS-IGF2, SLC8A3, MYO1D, SACK1F, TMEM71, LOC643339, SMPD1, ADAMTS3, CATSPER2, WDR76, TGM7, GLI3, MEF2C, PPARGC1A, PLAUR, WDR7, LOC645177, RAD54L, PPP2R5C, METTL16, P2RY6, SBF2, CHST3, SUSD5,
NRM, PKHD1L1, LAMA2, COMMD1, METTL24, RBMS1, PAX5, RAP1GAP, MPZ, LCMT2, ACBD3, AQP10, FAM124B, STIM1, CDH8, WRN, PSMB8, CISD1, NOX4, GRK5, UCP1, HCN4, ABCC13, DOCK5, TF,
ZDHHC23, PSMF1, ALPK1, ECSIT, UTS2B, NCAM1, SGK1, TNR, PCMTD1, ITGB1BP1, MON2, ZSCAN29, POLR1H, LDLRAD4, RSPH1, KPNA7, POU6F2, ZMYND11, POLG, RASL10B, LNX2, UBD, TTLL6, LPCAT1, SEC11C,
NUAK1, PDK1, TAFA2, CYP4F11, STOX2, ACOXL, SEMA3D, GUCY1A2, C5, COL22A1, HECW2, JARID2, LMOD1, TESMIN, DHX37, KCNIP4, INSC, PARM1, POLR1HASP, PRKCQ, ADORA2B, OSTF1, LOXHD1, MACF1, USP44,
FMN1, HMGXB4, MCC, CUX1, ADAM19, CD163, PBX1, LOC100506851, MDGA2, TOP3B, AKR1C3, HMGCLL1, SH2D5, LINC02393, MAML2, TMEM232, LUZP1, PAPLN, GALM, RING1, DEMA1, RIPOR2, CC2D2A, TH, PCAT4,
JHY, CCDC170, CASQ2, ARSG, PEX13, CYP4F12, CDH23, DYM, ADGRL4, PCYOX1, DAAM1, KRT80, NHERF1, CSF2RB, NTRK2, NR1I2, TEAD4, ITGA9, PTPRS, CALCR, FER, NAT1, MYT1L, EIF4E3, PLEKHA3,
IL40, DPYD, GRIP1, XRCC1, RNF123, HNF1B, KDR, LOC400794, HMCN2, SEC22B, CALN1, TRIM32, USP10, CD276, NR3C2, NTRK3, VSTM4, ARNT2, MINDY2, TBC1D9, TTC28-AS1, RORB, ENPP4, RAB20, PLOD1,
GABRP, VPS4B, EIF4G3, LARGE1, EVC2, ANGPTL4, PPFIA2, FKBP5, LOC284294, GJB2, TTC19, TSC22D1, BTBD9, ARHGAP44, SH3RF2, HMGA2, ACOT12, PDE4D, SLC13A1, TMEM213, IL5RA, RHOT2, SLC25A21, TAFA5, SDK1,
KRT4, LRRC8D, XIRP2, SELP, COBL, KLF7, NR2C1, KIF2B, NLGN1, KCNV1, MAP3K14, LRBA, PTGDR, CNIH3, ZNF784, SYNPR, SH3GL3, F13A1, GTF2A1L, NOS1AP, LHFPL2, LOC728755, GAL, HLF, SULT1B1,
RCSD1, ROR1, ZNF664, NDUFA10, CMTR1, ATP2B2, HSP90AA6P, CELF3, ATP6V0D1, SYNPO2, TRIM39, CPT2, ZNF182, PLEKHD1, COL6A6, SLC2A8, LOC283038, GAS7, CLIP1, ANKS1B, IPMK, FOXO3, TPGS1, ABCG1, SHPK,
ADD1, MTUS1, MYO18B, CERS6, TBX5, ADAMTS6, COL4A1, NRIP1, PSD3, HPCAL4, PDE3A, DHCR7, LRRC27, ILDR1, HSD17B12, GPX5, ADK, CRB1, PTPRM, CYP19A1, CACNG2, TAB2, GLDC, CUBN, VAMP8,
SNRPN, PCDHB7, EXT1, CRADD, MAPKAPK3, KNTC1, NRSN1, ESR2, ABCB11, ZSWIM6, PRELID2, EFR3A, TSPAN5, UBA3, LEMD1, MTUS2, OSBPL6, PDGFC, BCAR3, ST8SIA2, CRACR2A, SNAPC3, LOC339862, ENPP5, TMEM238,
RNF182, SERGEF, SFTA2, SLC31A1, TADA2A, HSD17B14, ZCWPW2, NEBL, FGGY, RBPMS, FGF7, SLC4A2, MYH11, ZDHHC7, LGALS3BP, PRR5, LYRM4, MFAP2, HRH2, KCNB2, ZNF83, OR56A4, ARHGAP8, NCS1, LOC100505921,
ATP8A1, LGI1, SERPINF1, PCCB, KIF6, NLRP1, TOX, RORA, TMEM132C, TBC1D22A, SLC6A1, QTGAL, MYOF, FLJ45872, TDRD1, EDNRB, ASPH, GRIA1, MTMR9LP, PRPSAP1, ATP6V0D2, LOC646762, RBM7, NFIA, MTURN,
VCL, OTOP1, DOP1B, SLC35F3, PRKCB, GPR65, ZFAND3, ADPRHL1, ATP6V1H, NFKB1, SCARA3, MYO3B, CLRN1-AS1, CNTNAP1, DMD, CDCP1, FREM1, P2RX4, KCNB1, BACE2, UGT2A3, ITGA4, SMPD3, FXYD6, WNK1,
POC1B, F2RL1, IGSF21, SIRAL1, TTLL12, ARHGEF28, IRAG2, FKBP15, CYFIP2, CCSER1, AMPH, ITGA8, TMEM131L, QRICH2, BCL2, EDN1, CDCP2, RAB22A, MYO10, PDZRN3, THPO, AUH, IFT74, TSHZ2, SCCPDH,
GALK2, TNS1, IL10, MAGOH, ADORA3, EDIL3, PLEKHA2, FAM167A, LGR4, RASGEF1A, TRIM29, AIG1, PDGFB, MUSK, LSM11, USH2A, MIDEAS, AOAH, COL9A1, TGM4, TGM5, PRKAG2, MCM5, STON1-GTF2A1L, JMJD1C,
INSR, SRI, TSHR, PLPPR5, HTR1E, TNS3, MFN2, NXPE4, C4orf54, NCAM2, NRG3, FRMD3, IKBIP, VARS2, TNF, DCLK2, DIP2C, SCG5, CFAP126, B9D2, ADRA1A, LINC00536, TGFB1, GLP2R, FMOD,
UNC79, WWP2, GNAS, CFAP44, NPAS2, TRPV6, NKD1, SLC17A1, CDRT4, ITIH5, GALNT10, NKAIN1, GFPT2, CACNB4, SRP72, MMP24, CLCA2, DGKB, CD200, CRYZ, DEFB125, ATP10B, SLCO1C1, SLC27A2, GP6,
MAP2K6, GLCE, YES1, CRTAM, WRNIP1, SEMA5B, WNT3, EFL1, APCDD1, MYO1F, LOC643542, TUB, EPHB6, PPP4R1L, FOXN4, PCDH15
